salubrinal
Homo sapiens, Harmonizome dataset CTD Gene-Chemical Interactions

Link: http://ctdbase.org/detail.go?type=chem&acc=C496827
Set type: chemical
Association: gene-chemical associations by manual literature curation
Measurement: association by literature curation

Genes (30):
- ATF4 (activating transcription factor 4)
- BAX (BCL2 associated X, apoptosis regulator)
- BCL2 (BCL2 apoptosis regulator)
- BECN1 (beclin 1)
- CALR (calreticulin)
- CASP12 (caspase 12 (gene/pseudogene))
- CASP3 (caspase 3)
- CASP9 (caspase 9)
- CDH1 (cadherin 1)
- CYCS (cytochrome c, somatic)
- DDIT3 (DNA damage inducible transcript 3)
- EDEM1 (ER degradation enhancing alpha-mannosidase like protein 1)
- EIF2A (eukaryotic translation initiation factor 2A)
- EIF2S1 (eukaryotic translation initiation factor 2 subunit alpha)
- EPO (erythropoietin)
- HSPA5 (heat shock protein family A (Hsp70) member 5)
- MAP3K5 (mitogen-activated protein kinase kinase kinase 5)
- MAPK1 (mitogen-activated protein kinase 1)
- MAPK14 (mitogen-activated protein kinase 14)
- MAPK3 (mitogen-activated protein kinase 3)
- MAPK8 (mitogen-activated protein kinase 8)
- MAPK9 (mitogen-activated protein kinase 9)
- NOX4 (NADPH oxidase 4)
- PARP1 (poly(ADP-ribose) polymerase 1)
- PPP1CC (protein phosphatase 1 catalytic subunit gamma)
- PPP1R15A (protein phosphatase 1 regulatory subunit 15A)
- SMAD2 (SMAD family member 2)
- SQSTM1 (sequestosome 1)
- TJP1 (tight junction protein 1)
- TNFRSF10B (TNF receptor superfamily member 10b)
